Compound: amphotericin b
Species: Homo sapiens
Database: DSigDB
Evidence: ChEMBL activity

Targets (5):
- CYP3A4 (cytochrome P450 family 3 subfamily A member 4)
- CYP1A2 (cytochrome P450 family 1 subfamily A member 2)
- HSD17B10 (hydroxysteroid 17-beta dehydrogenase 10): Potency 31622.8 nM
- CYP2C9 (cytochrome P450 family 2 subfamily C member 9)
- CYP2D6 (cytochrome P450 family 2 subfamily D member 6 (gene/pseudogene))
